tRNA methyltransferase complex
Homo sapiens, Harmonizome dataset GO Cellular Component Annotations 2023

A multimeric protein complex involved in the methylation of specific nucleotides in tRNA. (Gene Ontology, GO_0043527)

Link: http://amigo.geneontology.org/amigo/term/GO:0043527
Set type: cellular component
Association: gene-cellular component associations from curated gene annotations
Measurement: association by literature curation

Genes (7):
- HSD17B10 (hydroxysteroid 17-beta dehydrogenase 10)
- METTL1 (methyltransferase 1, tRNA methylguanosine)
- TRMT10C (tRNA methyltransferase 10C, mitochondrial RNase P subunit)
- TRMT6 (tRNA methyltransferase 6 non-catalytic subunit)
- TRMT61A (tRNA methyltransferase 61A)
- TRMT61B (tRNA methyltransferase 61B)
- WDR4 (WDR4 tRNA N7-guanosine methyltransferase non-catalytic subunit)
